Organism: Arabidopsis thaliana
Source: Gene Ontology annotations
Aspect: cellular component
Evidence codes: IBA biological aspect of ancestor

Genes annotated directly (1):
- AT1G18550 (ATP binding microtubule motor family protein): is active in, IBA

GO term: mitotic spindle astral microtubule
Any of the mitotic spindle microtubules that radiate in all directions from the spindle poles and are thought to contribute to the forces that separate the poles and position them in relation to the rest of the cell.
Identifier: GO:0061673
Parent terms: is a astral microtubule; part of mitotic spindle
